SC-100432 (MAK)
Homo sapiens, Harmonizome dataset NURSA Protein Complexes

Set type: protein complex
Association: protein-protein complex associations by identification of protein in complex recovered using IP-MS
Measurement: protein complex by immuno-precipitation followed by mass spectrometry

Genes (51):
EED, MDC1, WNK3, VIM, FLNA, ANXA10, AHCYL2, HSPA5, CAMKK2, AHI1, TAF1L, JMY, SHMT1, ATXN2L, EEF1A1, USP34, DCD, ZNF646, WDR48, EEF1G, HSPA2, TUBB2A, TUBB, AHCYL1, IFT81,
NAPEPLD, ZRANB3, HSPA6, TOP1, HSPA8, GFPT1, ICA1, DNAH10, ZC3H7A, CMYA5, GDI2, RPS6KA6, TUBB4B, PKP3, TNN, AHCY, RAB35, STK36, IDE, TUBA3E, THAP3, CALML5, CTAGE6, CASP5, TRPM3,
LMNA
